# Brachydactyly type C

Organism: Homo sapiens
Source: Enrichr library Rare Diseases AutoRIF ARCHS4 Predictions
Set type: genes associated with a disease
Resource: https://amp.pharm.mssm.edu/geneshot/

Genes (200):
ABI3BP, ACOX2, ADAMTS2, ADAMTSL1, ALDH1L2, ALG14, AMOTL1, APBB2, ARHGEF12, ARSL, ASAP3, ATL3, BMP1, BPNT1, C1orf198, C1R, C1S, CALD1, CALU, CCBE1, CCDC80, CCN2, CD248, CDH11, CDH13,
CEP43, CFH, CFL2, CKAP4, CLIC4, CLMP, CNN3, COL11A1, COL12A1, COL16A1, COL1A1, COL1A2, COL3A1, COL5A1, COL5A2, COL6A1, COL6A2, COL6A3, COL8A1, COLEC12, CPN1, CREB3L1, CRIM1, CTHRC1, DDR2,
DENND2C, DLC1, DOCK1, DSEL, DSTN, EFEMP2, EHD2, EML1, EMP2, EPS8, EVC, EXT1, FAM114A1, FAM180A, FBLIM1, FBLN1, FBN1, FERMT2, FGA, FGB, FKBP10, FKBP14, FKBP9, FLRT2, FN1,
FRMD6, FSTL1, GALNT5, GAS6, GBE1, GHR, GNG12, GPC6, GPX8, GREM1, HMGCS2, HOOK3, HPX, HTATSF1P1, HYCC1, IGFBP4, ITGA11, ITGAV, ITGB1, ITGBL1, JCAD, KANK2, KCNK2, KDELR3, KIRREL1,
LAMA2, LAMA4, LAMB1, LAMB2, LAMC1, LAPTM4A, LOX, LOXL1, LOXL2, LPIN3, LRIG3, LURAP1L, MARCKSL1P2, MARVELD2, MIXL1, MLANA, MMP2, MPDZ, MRC2, MXRA8, MYO10, MYO1B, NID2, NTN4, NTNG1,
P3H1, PALLD, PAMR1, PARVA, PCDHGA12, PCDHGB5, PCOLCE, PDGFRA, PDGFRB, PDLIM5, PGM3, PLA2R1, PLAG1, PLEKHA3, PLOD1, PLOD2, PLPP3, PON2, PPARA, PPFIBP1, PPIC, PPP2R3A, PRRX1, PRSS23, PTGR1,
PTPN14, PTPN21, PXDN, RAB12, RAB23, RAI14, RAPH1, RASSF8, RCN1, RCN3, RECK, RNF152, RP11-154D6.2, RP11-24B13.2, RP11-358L22.2, RP11-484L7.1, RP11-628J14.1, RPS6KA6, SAR1A, SEC23A, SEC24D, SEPTIN10, SEPTIN11, SERPINH1, SETD7,
SH3BP4, SHOX, SLC2A10, SLC35F5, SLC60A2P1, SNAI2, SNTB2, SPARC, SRGAP1, SRPX2, SSC5D, SYAP1, TAGLN, TBC1D7, TEAD1, TMEM98, TMTC3, TRAM2, TWSG1, UACA, VASN, VEGFC, WNT5B, XYLT2, YIPF5
